Organism: Homo sapiens
Source: KEA3, ARCHS4.coexp library
Content: genes co-expressed with the kinase across public RNA-seq samples

Co-expressed genes (300):
PLEKHB1, UGT2A2, CTXN1, CRACDL, CAMKK1, SLC25A23, CABP1, DIRAS1, CALM3, NLRP13, UNC13A, CDK5R2, NLRP9, TMEM278, ADORA1, FAM131B, KCNS1, PKD1, GRIN1, PNCK, ATP2B3, KCNJ4, GRIN2C, RUSC2, SEPTIN5,
SNCB, CHST1, UNC5A, NCDN, MKRN6P, RAB3A, BRSK1, PRKAR1B, RPH3A, PIP5K1C, GDF9, SLC4A3, EPB41L1, MGAT3, ZBTB47, CLIP3, BAIAP2, MTSS2, PCP4L1, PRRT1, STMN3, CDH22, FBXO41, CLSTN1, PCDHGC5,
KCNH3, NSMF, LMTK3, RBFOX3, GNAL, CAMK1G, CAMK2A, TUBBP5, PDXP, ADGRB2, PACSIN1, PPP2R2C, DNM1, ANKRD63, MAPRE3, GABBR1, ZAR1L, ACTL7A, CHRM4, PDE2A, SCN4B, RUNDC3A, JPH4, NLRP4, TOM1L2,
LGI3, TAFA5, PTPN5, KCNK4, PRM1, SPTBN4, SYNPO, FAIM2, NGEF, DUSP8, SH2D5, TRBV16, TMEM31, TMEM151B, IQSEC3, ZNRF4, EVI5L, LRRC4B, ABCA2, SV2B, STXBP1, KNDC1, SOWAHA, IRGC, CASKIN1,
TMEM130, GNAO1, NLRP5, SV2A, PDZD4, GIT1, MTURN, FBXL16, SLC12A5, KCNQ2, CADM3, PIANP, AK5, ACCSL, CERS1, KCNF1, ABHD8, ELFN2, NECAB2, NPTXR, MAPK8IP2, CCDC196, PHF24, ADGRL1, IGHEP1,
SHANK1, IQSEC2, ARPP21, CLSTN3, MGAT5B, GTF2A1L, CRTC1, MAP1A, PRRT2, CACNG3, HRH3, BRSK2, SYNDIG1L, GRIK5, TMEM59L, PSD, HTR6, LINGO1, GABRA5, CPLX2, NDRG2, TPPP, RIMS4, H1-8, EFL1P2,
ARHGEF4, PDE1B, DLG4, CAMK2B, FRMPD4, RAB6B, RIMS3, KCTD17, PPFIA3, SYNGAP1, ATP2B2, CBARP, LRTM2, KIAA0513, ATP13A2, TTBK1, KCNT1, ARNT2, ENTREP2, DDN, ADAM11, PNMA8B, PHYHIP, CCDC83, ANKRD24,
GABRD, SMIM10L2A, PI4KA, APBA1, SYP, ADAD1, CNTNAP1, SYN2, CELF3, HPCA, PAQR6, RASD2, DGKZ, CPNE5, APLP1, B3GAT1, CPLX1, ZP4, GAS7, SNPH, ODF1, RTP5, MISFA, CHRM1, MAP3K10,
GDI1, LYNX1, KCNA2, SGSM2, TMEM151A, LMTK1, TUBB8B, HDGFL1, KLC2, MPPED1, PPP1R1B, RAP1GAP, TMEM179, HDAC11, CA11, BSN, SPTBN2, FAM163B, GNG7, PADI6, TNK2, KIF5A, ATP1A2, ADGRB1, NRXN2,
KPNA7, DAGLA, TUBB7P, TUBB4A, PRKCG, STX1B, SBF1, ADCY5, ATP1A3, DRD2, MBP, SLC8A2, CEP170B, NRGN, NYAP1, THRA, CAMKV, ABLIM2, ASPNAT, PALM, DLGAP3, SULT4A1, NCS1, ABR, SCN2B,
CEND1, NDRG4, SLC17A7, KHDC3L, CBX7, KCNIP2, ASPHD1, RBFOX1, PITPNM3, KIFC2, SCAMP5, ZP3, MAPK8IP3, ACTL8, NAPB, AGAP2, MAPK8IP1, KIF3C, SLC6A17, SMIM10L2B, TEF, PRKCB, DRD1, SRCIN1, VAMP2,
ARHGDIG, IDS, CHD5, KIF1A, SYNGR1, KCNJ9, SYN1, HCN2, MAPT, CAMTA2, SHISA7, ACTL9, SOCS5P1, PABPN1L, NEURL1, MMP17, RNF112, ZP2, HPCAL4, LRP3, SLC32A1, TUBB8P4, JPH3, GPR88, ACAP3

Kinase: HIPK4 (homeodomain interacting protein kinase 4)
